GO term: cell migration
Species: Drosophila melanogaster
Database: Gene Ontology annotations
Description: The controlled self-propelled movement of a cell from one site to a destination guided by molecular cues.
Identifier: GO:0016477
Parent terms: is a cell motility
Child terms with annotated genes: ameboidal-type cell migration (162); neuron migration (9); substrate-dependent cell migration (4); dorsal closure, spreading of leading edge cells (9); glial cell migration (35); primordial germ cell migration (43); muscle cell migration (4); hemocyte migration (22); endothelial cell migration (1); wound healing, spreading of cells (12); cell chemotaxis (9); cell migration involved in heart development (1); cell rearrangement involved in Malpighian tubule morphogenesis (1)
Aspect: biological process
Evidence codes: IBA biological aspect of ancestor; IDA direct assay; IEA electronic annotation; IGI genetic interaction; IMP mutant phenotype; ISS sequence or structural similarity; TAS traceable author statement

Genes annotated directly (30):
- caps (capricious): involved in, TAS PMID:12508275
- Ced-12 (Ced-12): involved in, IGI with WB:WBGene00000426 PMID:11703939
- CG11178 (uncharacterized protein): involved in, ISS
- Csk (C-terminal Src kinase): involved in, IGI with bsk PMID:23831567; IGI with ena PMID:23831567; IGI with tsr PMID:23831567; IGI with tum PMID:23831567; 2 more
- Dad (Daughters against dpp): involved in, IMP PMID:20226662
- dsh (dishevelled): involved in, IMP PMID:11970894; IEA
- foi (fear-of-intimacy): involved in, IMP PMID:12702650; IMP PMID:15464587
- fz2 (frizzled 2): involved in, IMP PMID:11970894
- how (held out wings): involved in, IMP PMID:9118803
- if (inflated): involved in, TAS PMID:10936444
- inaC (inactivation no afterpotential C): involved in, IMP PMID:11970894
- LanB1 (LanB1): involved in, IMP PMID:19906841; IBA
- lbe (ladybird early): involved in, IGI with lbl PMID:18056427
- lbl (ladybird late): involved in, IGI with lbe PMID:18056427
- mew (multiple edematous wings): involved in, TAS PMID:10936444
- Msp300 (Muscle-specific protein 300 kDa): involved in, IMP PMID:18056427
- p130CAS (p130CAS): involved in, IBA; IEA
- Pak (p21-activated kinase): involved in, IBA; IEA
- PH4alphaNE2 (prolyl-4-hydroxylase-alpha NE2): involved in, IMP PMID:25117438
- pum (pumilio): involved in, TAS PMID:11858839
- rib (ribbon): involved in, TAS PMID:11598957; TAS PMID:12742168
- scb (scab): involved in, TAS PMID:10936444
- Semp1 (Seminal metalloprotease-1): involved in, IMP PMID:25117438
- Shrm (Shroom): involved in, ISS
- Src42A (Src oncogene at 42A): involved in, IMP PMID:24136228
- tkv (thickveins): involved in, IMP PMID:20226662
- trn (tartan): involved in, TAS PMID:12508275
- Vav (Vav guanine nucleotide exchange factor): involved in, IMP PMID:15950967; IBA
- Whamy (WHAMM and JMY related): involved in, IMP PMID:26675239
- Wnt4 (Wnt oncogene analog 4): involved in, IMP PMID:11970894; IEA

Genes annotated directly: involved in, IBA (30):
alpha-Cat cindr Rho1 sn Frl Pi3K68D mbc dally RhoGAP100F Itgbn Apc2 Sry-alpha faf dlp Pak3 pod1 mwh Crk Hem Spt CadN2 LRR nudE Cortactin mys
Arpc5 Apc kibra CG10508 Pi3K92E

Shown not to apply (1):
- Abp1 (Actin binding protein 1): involved in, IDA PMID:12975351

Further genes annotated to more specific terms (214):
wun2, cup, Rac1, Cerk, rhea, numb, 14-3-3epsilon, brn, yki, usp, unc-5, fra, Sec6, spoon, lic, NetB, shg, smog, spin, Ptpmeg2, Dhc64C, RhoBTB, Lar, awd, Pvf3,
disp, mod(mdg4), kuz, Mhc, Raf, pyr, wntD, spas, gish, RhoU, Prx2, Burs, Septin1, robo2, opa, htl, kel, upd1, CSN5, mim, XNP, Pvf2, ttv, stumps, cnk,
pnut, Mrtf, dpp, knrl, Vhl, wts, AdamTS-A, baz, tsr, rols, CG45105, nanos, sqh, CkIalpha, par-6, tor, btl, mir-989, nej, Pvr, Abi, Hmgcr, Sec5, ab, sqd,
Rap1, so, Sec15, srp, fz, oys, mask, Stam, sfl, Ggamma1, Vang, hkb, twf, zfh1, bnl, Rala, N, ru, shi, Egfr, Shc, shd, pgc, Mtl, Lis-1,
dop, orion, byn, flr, Sos, Mmp2, EcR, Cyfip, Rab7, Socs36E, ey, pnt, kni, Tsp2A, hpo, abd-A, tj, Tre1, GMF, Mulk, fog, dome, tgo, Dlg5, rk,
hh, Rab5, CalpB, Sin3A, Delta, not, sl, apt, sli, dor, CG5114, jeb, tin, ex, CG42674, kay, ksr, Diap1, Rac2, trx, CG7565, psidin, dysf, Arp3, stai,
cta, kug, Gbeta13F, Fhos, sgl, 18w, Abd-B, tai, gus, lwr, mthl1, chb, jing, crn, Dsor1, Ras85D, bsk, Sec8, Invadolysin, sosie, bun, NetA, cpb, nes, hep,
veli, drk, spi, slbo, Sdc, csw, PDZ-GEF, Septin2, phtm, par-1, jar, wun, sr, esg, egh, CASK, ftz, fzr, BicC, RhoL, SCAR, aop, Abl, slam, pbl,
Arp2, Pvf1, Stat92E, ths, ena, hop, Hakai, zip, bbg, Cdc42, wol, Rab11, Akt, Mdr49
